Organism: Homo sapiens
Source: ChEA3 tissue library, innate immunity
Content: genes co-expressed with the factor in samples of this tissue

Co-expressed genes (300):
PLEKHM2, STK40, STX4, EPHX1, HEBP1, MNMIP1, SIRT7, RNF185, FTL, NTAN1, GNPTG, TDP2, CC2D1B, ABCD1, PLEKHM1, MROH1, GRN, MPP1, C11orf68, WBP2, RP11-443P15.2, MYO9B, NQO2, MAP2K3, HEXA,
FOLR2, TPRA1, AP5Z1, MGAT1, MOB2, HSD17B14, NPC2, CTSZ, ABHD12, CTSF, RP11-295K3.1, TNFRSF14, TRPC2, RP11-178C3.1, ARSA, CCM2, RAPSN, CYP2D7, ZFYVE28, RNASE1, TOM1, TESK1, S100A11, SQSTM1, C5AR1,
GAA, CLCN7, PRKAG2, OSGIN1, ELMO3, NENF, PIR, TRMT5, VPS18, SERTAD1, CD68, P2RX4, SLC8B1, NUCB1, GLMP, NEU1, STX5, INF2, FAM3D, CRYL1, METRNL, CFD, SQOR, SPNS1, HPS1,
IKBKG, DOLK, MYBPC3, ZNF438, GGA1, IPO13, LIN37, CD99P1, NOXA1, ADI1, HDAC11, SCNN1D, RILP, C1QA, CNRIP1, STX3, IRF5, HAUS8, NAPA, ECM1, NANS, MAFK, PLA2G4C, BLVRB, INPP1,
BAX, FXYD5, CD59, SORBS3, XAB2, NFKBIB, MGLL, PIK3R5, CAPNS1, BRI3, GPATCH3, VEGFD, IDUA, DHX34, ARL8B, TM2D2, MPDU1, DPP7, SGSH, SLC10A3, SNX9, PHAF1, BTD, STARD10, GAK,
PEPD, ABTB1, ST3GAL6, MYL5, EMP3, DNASE1L2, ATG4D, SPATA2L, STARD3, EMC3, MUL1, BCAP31, DNASE2, CTSA, NAA60, TNIP2, TCN2, CTSD, CPTP, GLA, ELL2, RP11-397E7.4, PPP2R2D, PSAP, NQO1,
MTCP1, USE1, TCAP, MAP1LC3B, LAMP1, KCNQ1, KLHL21, TMEM255B, LMF2, RAB35, MMP19, PTGR1, E4F1, DGAT1, LGALS3, KMO, SAP30BP, PSCA, MEPCE, ADRM1, KCMF1, ICAM4, EMC10, SAT1, PLK3,
HPS6, FAM50A, LRRFIP2, LEMD2, RNASET2, SLC25A34, SH3GL1P3, POR, ALDH3A1, MFSD6L, MAPK13, ARAF, SLC68A1, TALDO1, AGAP3, ADA2, CD63, POMZP3, GSTO1, VKORC1, ASRGL1, RUFY1, GPR108, UBE2J2, CLN6,
PLEKHO1, SMG9, IER3, CHMP4B, MEGF6, ATP6V0D1, PBDC1, CHKB, CRYGS, C2, RNF130, PPP1R37, C1QTNF12, C6orf47, CH507-9B2.9, SLC45A4, RABGEF1, MED15, PIGT, SDHAF2, EMILIN2, LENG1, MANBAL, SIRT2, HLX,
TICAM1, SLC66A2, TSPAN4, PSEN1, ANAPC2, SACK1G, SEPHS2, SERPINB6, TGIF1, SCN1B, TPCN1, PPP4R1L, HEXB, PTCHD3P1, RHBDD3, TOLLIP, FCGRT, ARFGAP1, SNF8, MAP2K2, CLEC11A, BLOC1S2, ORAI1, IL6R, RP11-419C5.2,
ANXA4, DVL1, CD163L1, HS1BP3, PSMC1, MSRA, RP4-583P15.15, SURF1, DNAJB12, MAD2L1BP, ACSL5, MB21D2, CPNE9, GET3, LACTB, TMEM127, PKD2L1, NFE2L2, DRICH1, FTH1, CCDC154, E2F6, KRTCAP3, PGAP3, OPLAH,
STAC3, TMEM51, ATOX1, EML3, MFHAS1, ATP6V1H, ANXA5, NPL, SDC4, PPP4C, FMO4, NINJ1, CCNQ, UFD1, C8orf76, BTBD6, TNFRSF1A, ARHGEF10L, OGFR, SLC22A1, EVA1B, CT45A11P, SLC2A8, SLC66A1, GMEB2

Transcription factor: PAX8 (paired box 8)
